Set: dorsal tier of thalamus
Species: Mus musculus
Database: Enrichr library Allen Brain Atlas
Set type: genes expressed above or below the brain average in a brain structure
Resource: http://www.brain-map.org/

Up-regulated or higher (301):
B4galt5, Eml1, Heg1, Myo5c, Krt18, Kcna4, Osbpl5, Tbc1d25, Uros, Zfp579, Scai, Sik3, Clvs2, Nup37, Rreb1, Atp11c, Cbx4, Adgra1, Acsl3, Fam20c, Tlcd4, Sash1, Tmprss3, Tanc1, AIM1,
Adarb2, Gpr153, Kdm3b, Necab1, Prkg2, Snx31, Rasgef1b, Vangl1, Ppard, Inpp5a, Rttn, Maob, Tecta, Septin10, Ogfrl1, Pappa2, Irf8, Fras1, Ppp2r5d, Olr1, Ogg1, Tsg101, Gpr4, Shc1, Nfe2l3,
Lrrtm1, Ppfibp1, Oprm1, Prkcd, Gjc1, Cdkl5, Fign, Zfp804a, Mefv, Zmat4, Zap70, Slc11a1, Kcnc2, Snx29, Fam110b, Nin, Amotl1, Tln2, Tspan14, Chrna4, Crb1, Clmn, Ttc19, Rev1, Tpd52l1,
Abhd12b, Bloc1s1, Cacnb2, Clasp2, Zic1, Ppp4r4, Plcb4, Fabp1, Cwh43, Rab4a, Setd7, Phka2, Lrrn2, Chst2, Ero1b, Glrx2, Spock3, Capn10, Gtf2ird1, Nrip3, Lamp2, Kcnq3, Anapc7, Entrep1, Prkch,
Lrtm2, Far2, Plekha7, Retreg1, Cacna1g, Rasl11a, Prox1, Irs2, Plekhg1, Rab3c, Creg1, Fgd3, Kcnip4, Rell1, Esyt2, Elmo1, Dgki, Dcakd, Rbfox1, Rrp9, Inpp4b, Camk1d, Gpc1, Adarb1, Srgap1,
Dnaaf19, Gbe1, Pkp2, Psmc3, Ramp3, Epn3, Abca9, Ptpn7, Osbpl3, Lypd6, Zfhx3, Pmvk, Fem1c, Gabrd, Tekt5, Rrad, Ehbp1, Chst8, Apbb2, Gpr12, Cacna1c, Palld, Chrnb2, Iyd, Grid2ip,
Pakap, L1cam, Grk5, Lef1, Tspan9, Glipr2, Sptlc2, Trpm6, Tbck, Or52b4, Gss, Rims2, Rbm6, Akr1e1, C1ORF95, Wnk2, Reps2, Rora, Sntb1, Nrl, Ptpn4, Syt9, Stard6, Gdpd5, Dagla,
Foxi3, Ctnnbip1, Drd3, Vipr2, Gabra4, Ccdc136, Zfp423, Tnnt1, Avpi1, Pou5f2, Ctnnb1, Gsto2, Mical2, Themis, Adamts15, Shc3, Frmd4a, Sdk2, Kcnj13, Slc23a2, Ccdc134, Shank3, Adra2b, Fryl, Tspan33,
Afap1, Id4, Xylt2, Ddah1, Rassf3, Nek1, Tiam1, Ift57, Phactr4, Fah, Gabbr2, Iah1, Sh3d19, Hrh3, Trpc3, Rhobtb3, Trpv4, Fhdc1, Sema6a, F2r, Eml3, Gdf11, SLC35E2B, Marco, Chml,
Secisbp2l, Rorb, Ddhd1, Crybb3, C2ORF88, Scube2, Adamts19, LHFP, Irag1, Rspo1, Gbx2, Tmem163, Mcub, Ptpn3, Raver2, Rgs8, Trps1, Unc5c, Shisal1, Akap10, Slc29a1, Opn3, Paqr8, Atp10a, Ankrd34c,
Tafa4, Kitl, Chst10, Samd5, Rgs16, Ifnb1, Grm1, Ctnnd1, Socs6, Rhou, Cnksr3, Cacng5, Cd3d, Slitrk6, Shisa6, Hexim1, Mif4gd, Vav3, Pde7b, Bok, Zdhhc22, Cdyl, Rab37, Timp3, Nkd1,
Extl3, Flnb, Agfg1, Tcf7l2, Cntn4, Nt5dc3, Cit, Ntng1, Mrps28, Myo1b, C9ORF142, Epha1, Arl3, Rims3, Pdp1, St3gal4, Slc25a37, Adgrf5, Kcnj12, Tmem131, Arid5a, Galnt17, Epo, Gckr, Phactr2,
Ybey

Down-regulated or lower (300):
Abcc9, Abhd11, Adam33, Adamtsl5, Adcy3, Adcy7, Adgrl2, Adra1a, Afdn, Agtr1a, AKR1C3, Alcam, Aldh1l2, Ankfn1, Ano9, Apoc2, Arhgap26, Arhgdig, Arnt2, Art5, Asb5, Asphd2, Tat, Atmin, Atp2b4,
Atp8a1, Aurkc, B4galt6, Bach1, Bcr, Bean1, Best2, Birc5, Brd8, Btk, C12ORF43, C17ORF62, C19ORF60, Hpca, Capza3, Cblc, Ccdc83, Ccl2, Ccr6, Cdc7, Cdh18, Cdk2ap1, Cdk5, Cdkn1a, Cdkn2b,
Cdkn2c, Cfap68, Chek1, Cldnd1, Clec12a, Clip4, Cmbl, Cmtm4, Cnr1, Col11a1, Col5a2, Col6a1, Col6a2, Col9a2, Coq4, Creb3l3, Crh, Crhr1, Cripto, Csk, Ctf1, Ctss, Cygb, Ddit4l, Degs2,
Det1, Dhcr7, Dip2c, Dlx2, Dnajb12, Dnase2a, Dnd1, Doc2a, Dok5, Dop1b, Gpt, Dpysl4, Efhd1, Eif2ak1, Entpd6, Erap1, Erbb4, F2rl2, FAM205A, Fgf15, Fgfr1, Fhl5, Fosl2, Foxb1, Frg1,
Fstl5, Fundc1, Fxyd6, Gad1, Garin5a, Gcnt2, Gfpt2, Gjd2, Glis2, Gmds, Gmfb, Gng11, Golga7b, Gpr171, Gpr85, Greb1l, Grid2, Gtf2h2, Hand1, Hcn1, Hcrtr1, Hdac7, Hlcs, Hpcal1, Hrh1,
Hsd17b11, Hsd17b2, Hspa14, Htr1a, Htr1b, Htr2a, Htra1, Ido1, Ids, Igfbp6, Ihh, Il11ra1, Impa2, Inpp5f, Insl5, Insyn2a, Ints7, Iqsec3, Irgc, Itfg1, Kcnc4, Kcnk13, Kcnt1, Kcnv2, KIAA0895,
Kifc1, Lair1, Ldoc1, LGALS9B, Lgr5, Lhx4, Lmo2, Lsm2, Ly9, Mab21l1, Mapre1, Mc4r, Mcrip2, Mest, Mfsd6, Mlc1, Mmp9, Mob3b, Mpp4, Mrps6, Mthfd2, Mtss2, Ndst4, Negr1, Nek2,
Ngef, Nova1, Nsmce1, Nynrin, Pabpc4, Parm1, Pax9, Pcdh7, Pcsk1, Pcsk1n, Pde3b, Pdgfd, Peg10, Penk, Pfkfb3, Pfkfb4, Pgd, Pid1, Pigp, Pkig, Plxna3, Pold2, Rbp4, Ppm1d, Ppp2r2b,
Prelid3a, Prickle3, Prkca, Rax, Prmt9, Psenen, Ptch1, Ptpru, Pxn, Radil, Rapgef4, Rasgef1c, Rbl1, Rc3h1, Rcan1, Reln, Rgs1, Rgs10, Rhbdf1, Rhoq, Rnf213, Rnf40, Rpap1, Rpl37a, Rps12,
Rps19, Rtl5, Rwdd2b, Ryr2, S100a10, S1pr1, Samd4, Scamp3, Scg3, Sema3a, Sla, Serpini1, Sfrp1, Sgcd, Sgpp1, Sh2d1b1, Sigmar1, Slc19a2, Slc22a13, Slc22a5, Slc26a6, Slc26a8, Slc27a2, Slc32a1, Slc35b2,
Slc35f5, Slc5a11, Slc5a3, Slc6a1, Slc7a5, Slc9a5, Slc9a6, Slit2, Soat2, Acat2, Socs5, Sorcs1, Sox5, Spag1, Srgap3, Ssbp2, Ssh2, Ssr1, Stk40, Stx19, Sv2c, Syn3, Syt12, Sytl5, Taf1d, TAS2R7,
Tfap2b, Tgif2lx1, Thbd, Tmcc2, Tmed4, Tmem117, Tmem125, Tmem128, Tmem218, Tmem44, Tnpo1, Tpbg, Tram2, Trerf1, Ttll12, Tulp4, Tyr, Vangl2, Washc1, Zdhhc13, Zdhhc20, Zfp24, Zg16, ZNF773
